Neural crest stemlike cell, Skin, Melanoma
Homo sapiens, CellMarker 2.0

Papers: Evolutionary predictability of genetic versus nongenetic resistance to anticancer drugs in melanoma. Cancer cell 2021 (PMID 34143978)
Tissue: Skin
Condition: Melanoma

Marker genes (4):
- AQP1 (aquaporin 1 (Colton blood group)): experiment (PMID 34143978)
- GDNF (glial cell derived neurotrophic factor): experiment (PMID 34143978)
- GFRA2 (GDNF family receptor alpha 2): experiment (PMID 34143978)
- NGFR (nerve growth factor receptor): experiment (PMID 34143978)
